# prostaglandin metabolic process

Organism: Danio rerio
Source: Gene Ontology annotations
Aspect: biological process
Evidence codes: IBA biological aspect of ancestor; IEA electronic annotation; IMP mutant phenotype

The chemical reactions and pathways involving prostaglandins, any of a group of biologically active metabolites which contain a cyclopentane ring due to the formation of a bond between two carbons of a fatty acid. They have a wide range of biological activities.

Genes annotated directly (2):
- ptgr2 (prostaglandin reductase 2): involved in, IEA; IBA
- slco2b1 (solute carrier organic anion transporter family, member 2B1): acts upstream of or within, IMP PMID:35924455

Further genes annotated to more specific terms (5):
ptgis, ptgs1, ptges, selenol, prxl2b

Identifier: GO:0006693
Synonyms: prostaglandin metabolism
Parent terms: is a prostanoid metabolic process
Child terms with annotated genes: prostaglandin biosynthetic process (5)
